methylglyoxal catabolic process
Rattus norvegicus, Gene Ontology annotations

The chemical reactions and pathways resulting in the breakdown of methylglyoxal, CH3-CO-CHO, the aldehyde of pyruvic acid.

Identifier: GO:0051596
Synonyms: methylglyoxal breakdown; methylglyoxal catabolism; methylglyoxal degradation
Parent terms: is a methylglyoxal metabolic process; is a ketone catabolic process; is a aldehyde catabolic process; is a cellular detoxification of methylglyoxal
Aspect: biological process
Evidence codes: IBA biological aspect of ancestor; IEA electronic annotation; ISO sequence orthology

Genes annotated directly (6):
- ENSRNOG00000069013: involved in, IBA
- Gatd1 (glutamine amidotransferase class 1 domain containing 1): involved in, IBA
- Hagh (hydroxyacyl glutathione hydrolase): involved in, IEA; ISO
- Haghl (hydroxyacylglutathione hydrolase-like): involved in, IEA
- Park7 (Parkinsonism associated deglycase): involved in, IBA
- Pnkd (PNKD metallo-beta-lactamase domain containing): involved in, IEA
